Megakaryocyte Undefined Human
Homo sapiens, Enrichr library CellMarker 2024

Set type: marker genes of a cell type
Resource: http://bio-bigdata.hrbmu.edu.cn/CellMarker/

Genes (17):
CST3, CXCR4, GP5, GP9, IL3RA, ITGA2B, ITGA6, ITGAV, ITGB3, MPL, NECTIN2, PECAM1, PF4, POU5F1, PPBP, SELP, SOX2
